Fetal Development-L2-Cerebrum-Inhibitory Neurons
Homo sapiens, Enrichr library Azimuth 2023

Set type: marker genes of a cell type
Resource: https://azimuth.hubmapconsortium.org/

Genes (9):
CCSER1, GRM5, GRIN2B, LRRC7, MIR137HG, CTNNA2, RP11-85M11.2, MYT1L, RBFOX1
